Structure: loop of Henle, inner medullary portion
Species: Mus musculus
Database: Alliance of Genome Resources curated wild-type expression
Identifier: EMAPA:28352
Parent terms: part of loop of Henle; part of inner renal medulla
Child terms with annotated genes: thin descending limb of inner medulla (15); bend of loop of Henle inner medullary portion (10); thin ascending limb of inner medulla (16)
Aspect: anatomical structure

Genes expressed here (149):
- Slc16a12 (solute carrier family 16 (monocarboxylic acid transporters), member 12): (TS26, RNA in situ)
- Kcnk1 (potassium channel, subfamily K, member 1): (TS26, RNA in situ)
- Cldn10 (claudin 10): (TS28, RNA in situ); (TS26, RNA in situ)
- Dld (dihydrolipoamide dehydrogenase): (TS26, RNA in situ)
- Gpi1 (glucose-6-phosphate isomerase 1): (TS26, RNA in situ)
- Hmga1b (high mobility group AT-hook 1B): (TS26, RNA in situ)
- Dlst (dihydrolipoamide S-succinyltransferase): (TS26, RNA in situ)
- Gstm2 (glutathione S-transferase, mu 2): (TS28, RNA in situ)
- Igsf5 (immunoglobulin superfamily, member 5): (TS26, RNA in situ)
- Hmgb1 (high mobility group box 1): (TS27, RNA in situ)
- Mal (myelin and lymphocyte protein, T cell differentiation protein): (TS28, RNA in situ)
- Plagl2 (pleiomorphic adenoma gene-like 2): (TS27, RNA in situ)
- Afp (alpha fetoprotein): (TS26, RNA in situ)
- Sim1 (single-minded family bHLH transcription factor 1): (TS26, RNA in situ)
- Wscd1 (WSC domain containing 1): (TS26, RNA in situ)
- Tpi1 (triosephosphate isomerase 1): (TS28, RNA in situ); (TS26, RNA in situ)
- Hmgb2 (high mobility group box 2): (TS27, RNA in situ)
- Nr3c2 (nuclear receptor subfamily 3, group C, member 2): (TS27, RNA in situ)
- Slc25a3 (solute carrier family 25 (mitochondrial carrier, phosphate carrier), member 3): (TS26, RNA in situ)
- Tnnc1 (troponin C, cardiac/slow skeletal): (TS28, RNA in situ); (TS26, RNA in situ)
- Ctnnd1 (catenin delta 1): (TS26, RNA in situ)
- Hipk2 (homeodomain interacting protein kinase 2): (TS26, RNA in situ)
- Sostdc1 (sclerostin domain containing 1): (TS26, RNA in situ)
- Ap1m2 (adaptor protein complex AP-1, mu 2 subunit): (TS26, RNA in situ)
- Hmga1 (high mobility group AT-hook 1): (TS26, RNA in situ)
- Fhl1 (four and a half LIM domains 1): (TS27, RNA in situ)
- Cited2 (Cbp/p300-interacting transactivator, with Glu/Asp-rich carboxy-terminal domain, 2): (TS27, RNA in situ)
- Pou3f3 (POU domain, class 3, transcription factor 3): (TS27, RNA in situ)
- Cldn1 (claudin 1): (TS26, RNA in situ)
- Actc1 (actin, alpha, cardiac muscle 1): (TS28, RNA in situ)
- Tacc3 (transforming, acidic coiled-coil containing protein 3): (TS27, RNA in situ)
- Idh3a (isocitrate dehydrogenase 3 (NAD+) alpha): (TS26, RNA in situ)
- Hhex (hematopoietically expressed homeobox): (TS28, RNA in situ)
- Wnk4 (WNK lysine deficient protein kinase 4): (TS26, RNA in situ)
- Slc9a3 (solute carrier family 9 (sodium/hydrogen exchanger), member 3): (TS26, RNA in situ)
- Slc12a1 (solute carrier family 12, member 1): (TS26, RNA in situ)
- Slc14a2 (solute carrier family 14 (urea transporter), member 2): (TS26, RNA in situ)
- Tfdp1 (transcription factor Dp 1): (TS27, RNA in situ)
- Krt7 (keratin 7): (TS26, RNA in situ)
- Eps8 (EGFR pathway substrate 8): (TS26, RNA in situ)
- Cldn19 (claudin 19): (TS26, RNA in situ)
- Ncoa3 (nuclear receptor coactivator 3): (TS27, RNA in situ)
- Adk (adenosine kinase): (TS26, RNA in situ)
- Cpt1a (carnitine palmitoyltransferase 1a, liver): (TS26, RNA in situ)
- Fxyd2 (FXYD domain-containing ion transport regulator 2): (TS26, RNA in situ); (TS28, RNA in situ)
- Folr1 (folate receptor alpha): (TS26, RNA in situ)
- Enpp2 (ectonucleotide pyrophosphatase/phosphodiesterase 2): (TS26, RNA in situ)
- Mecom (MDS1 and EVI1 complex locus): (TS26, RNA in situ)
- Plau (plasminogen activator, urokinase): (TS28, RNA in situ); (TS26, RNA in situ)
- Ccdc198 (coiled-coil domain containing 198): (TS26, RNA in situ)
- Trp53 (transformation related protein 53): (TS27, RNA in situ)
- Fabp3 (fatty acid binding protein 3, muscle and heart): (TS26, RNA in situ)
- Rorc (RAR-related orphan receptor gamma): (TS27, RNA in situ)
- Gprc5c (G protein-coupled receptor, family C, group 5, member C): (TS26, RNA in situ)
- Tead2 (TEA domain family member 2): (TS27, RNA in situ)
- Slc39a8 (solute carrier family 39 (metal ion transporter), member 8): (TS26, RNA in situ)
- Gpx6 (glutathione peroxidase 6): (TS26, RNA in situ)
- Slc6a18 (solute carrier family 6 (neurotransmitter transporter), member 18): (TS28, RNA in situ); (TS26, RNA in situ)
- Tinag (tubulointerstitial nephritis antigen): (TS26, RNA in situ)
- Rela (Rela proto-oncogene, NFKB subunit): (TS27, RNA in situ)
- Cxcl12 (C-X-C motif chemokine ligand 12): (TS26, RNA in situ)
- Acat2 (acetyl-Coenzyme A acetyltransferase 2): (TS26, RNA in situ)
- Sdhd (succinate dehydrogenase complex, subunit D, integral membrane protein): (TS26, RNA in situ)
- Aldh1a2 (aldehyde dehydrogenase family 1, subfamily A2): (TS26, RNA in situ)
- Kank1 (KN motif and ankyrin repeat domains 1): (TS26, RNA in situ); (TS28, RNA in situ)
- Bsnd (barttin CLCNK type accessory beta subunit): (TS28, RNA in situ); (TS26, RNA in situ)
- Aqp1 (aquaporin 1): (TS28, immunohistochemistry); (TS28, RNA in situ)
- Mt1 (metallothionein 1): (TS26, RNA in situ)
- Cycs (cytochrome c, somatic): (TS26, RNA in situ)
- Pkhd1 (polycystic kidney and hepatic disease 1): (TS28, immunohistochemistry) PMID:14983006; (TS28, RNA in situ) PMID:14983006
- Mif (macrophage migration inhibitory factor (glycosylation-inhibiting factor)): (TS26, RNA in situ)
- Cdh1 (cadherin 1): (TS26, RNA in situ)
- Lamc1 (laminin, gamma 1): (TS26, RNA in situ)
- Umod (uromodulin): (TS28, immunohistochemistry); (TS28, RNA in situ)
- Arhgap24 (Rho GTPase activating protein 24): (TS28, RNA in situ); (TS26, RNA in situ)
- Mdh1 (malate dehydrogenase 1, NAD (soluble)): (TS26, RNA in situ)
- Slc4a11 (solute carrier family 4, sodium bicarbonate transporter-like, member 11): (TS26, RNA in situ); (TS28, RNA in situ)
- Prdx1 (peroxiredoxin 1): (TS26, RNA in situ)
- Sox4 (SRY (sex determining region Y)-box 4): (TS27, RNA in situ)
- Clcnkb (chloride channel, voltage-sensitive Kb): (TS26, RNA in situ); (TS28, RNA in situ)
- Lama1 (laminin, alpha 1): (TS26, RNA in situ)
- Cldn8 (claudin 8): (TS28, RNA in situ)
- Trmt10c (tRNA methyltransferase 10C, mitochondrial RNase P subunit): (TS26, RNA in situ)
- Gcsh (glycine cleavage system protein H (aminomethyl carrier)): (TS26, RNA in situ)
- Hoxb6 (homeobox B6): (TS27, RNA in situ)
- Tmem176a (transmembrane protein 176A): (TS26, RNA in situ)
- Pax8 (paired box 8): (TS28, RNA in situ)
- Slc25a30 (solute carrier family 25, member 30): (TS26, RNA in situ)
- Slc16a7 (solute carrier family 16 (monocarboxylic acid transporters), member 7): (TS26, RNA in situ)
- Atp6v1e1 (ATPase, H+ transporting, lysosomal V1 subunit E1): (TS26, RNA in situ); (TS28, RNA in situ)
- Coxfa4 (cytochrome c oxidase associated subunit FA4): (TS26, RNA in situ)
- Eps8l2 (EPS8-like 2): (TS26, RNA in situ)
- Zbtb7a (zinc finger and BTB domain containing 7a): (TS27, RNA in situ)
- Aldh4a1 (aldehyde dehydrogenase 4 family, member A1): (TS26, RNA in situ)
- Acaa2 (acetyl-CoA acyltransferase 2): (TS26, RNA in situ)
- Ugt2b34 (UDP glucuronosyltransferase 2 family, polypeptide B34): (TS26, RNA in situ)
- Nudt19 (nudix hydrolase 19): (TS26, RNA in situ)
- Kcnj16 (potassium inwardly-rectifying channel, subfamily J, member 16): (TS26, RNA in situ)
- Ca4 (carbonic anhydrase 4): (TS26, RNA in situ)
- Spp1 (secreted phosphoprotein 1): (TS28, RNA in situ)
- Cdh6 (cadherin 6): (TS26, RNA in situ)
- Ly6a (lymphocyte antigen 6 family member A): (TS26, RNA in situ)
- Cdk4 (cyclin dependent kinase 4): (TS26, RNA in situ)
- Prss8 (serine protease 8 (prostasin)): (TS26, RNA in situ)
- Atp1b1 (ATPase, Na+/K+ transporting, beta 1 polypeptide): (TS26, RNA in situ); (TS28, RNA in situ)
- Afm (afamin): (TS26, RNA in situ)
- Lig1 (ligase I, DNA, ATP-dependent): (TS26, RNA in situ)
- Slc43a2 (solute carrier family 43, member 2): (TS26, RNA in situ)
- Timm8b (translocase of inner mitochondrial membrane 8B): (TS27, RNA in situ)
- Wnt11 (WNT family member 11): (TS26, RNA in situ)
- Adamts16 (ADAM metallopeptidase with thrombospondin type 1 motif 16): (TS26, RNA in situ)
- Got2 (glutamatic-oxaloacetic transaminase 2, mitochondrial): (TS26, RNA in situ)
- Klhl21 (kelch-like 21): (TS27, RNA in situ)
- Ugt1a6b (UDP glucuronosyltransferase 1 family, polypeptide A6B): (TS28, RNA in situ); (TS26, RNA in situ)
- App (amyloid beta precursor protein): (TS26, RNA in situ)
- Slc5a3 (solute carrier family 5 (inositol transporters), member 3): (TS26, RNA in situ)
- Glud1 (glutamate dehydrogenase 1): (TS26, RNA in situ)
- Slc4a4 (solute carrier family 4 (anion exchanger), member 4): (TS26, RNA in situ)
- Calm2 (calmodulin 2): (TS28, RNA in situ)
- Rbm47 (RNA binding motif protein 47): (TS26, RNA in situ)
- Adgra3 (adhesion G protein-coupled receptor A3): (TS26, RNA in situ)
- Lamb1 (laminin B1): (TS26, RNA in situ); (TS28, RNA in situ)
- Pamr1 (peptidase domain containing associated with muscle regeneration 1): (TS26, RNA in situ)
- Ube4b (ubiquitination factor E4B): (TS26, RNA in situ)
- Aldh9a1 (aldehyde dehydrogenase 9, subfamily A1): (TS26, RNA in situ)
- Negr1 (neuronal growth regulator 1): (TS26, RNA in situ)
- Aldoa (aldolase A, fructose-bisphosphate): (TS26, RNA in situ); (TS28, RNA in situ)
- Pdha1 (pyruvate dehydrogenase E1 alpha 1): (TS26, RNA in situ)
- Pja1 (praja ring finger ubiquitin ligase 1): (TS27, RNA in situ)
- Anxa13 (annexin A13): (TS26, RNA in situ)
- Kcnj1 (potassium inwardly-rectifying channel, subfamily J, member 1): (TS26, RNA in situ)
- Dll1 (delta like canonical Notch ligand 1): (TS28, RNA in situ); (TS27, RNA in situ)
- Ppm1l (protein phosphatase 1 (formerly 2C)-like): (TS26, RNA in situ)
- Uqcrc1 (ubiquinol-cytochrome c reductase core protein 1): (TS26, RNA in situ); (TS28, RNA in situ)
- Ezr (ezrin): (TS28, RNA in situ); (TS26, RNA in situ)
- Tcf21 (transcription factor 21): (TS27, RNA in situ)
- Ldha (lactate dehydrogenase A): (TS26, RNA in situ); (TS28, RNA in situ)
- Zfp7 (zinc finger protein 7): (TS26, RNA in situ)
- Anpep (alanyl aminopeptidase, membrane): (TS26, RNA in situ)
- Hoxa13 (homeobox A13): (TS26, RNA in situ)
- Bop1 (block of proliferation 1): (TS27, RNA in situ)
- Sort1 (sortilin 1): (TS26, RNA in situ)
- Smarca5 (SNF2 related chromatin remodeling ATPase 5): (TS27, RNA in situ)
- Acadm (acyl-Coenzyme A dehydrogenase, medium chain): (TS26, RNA in situ)
- Epha7 (Eph receptor A7): (TS26, RNA in situ)
- Dcdc2a (doublecortin domain containing 2a): (TS26, RNA in situ)
- Aktip (AKT interacting protein): (TS26, RNA in situ)
- Clcnka (chloride channel, voltage-sensitive Ka): (TS28, RNA in situ); (TS26, RNA in situ)
- Slc25a5 (solute carrier family 25 (mitochondrial carrier, adenine nucleotide translocator), member 5): (TS26, RNA in situ)

Further genes annotated to more specific terms (18):
Anapc11 Arnt2 Esrrg Foxj2 Hes5 Ing4 Klf3 Klf9 Prdx5 Rnf43 Sap18 Scin Tfap2b Tfe3 Trim2 Trim44 Zbtb43 Zfp91
